# ZNF786 (zinc finger protein 786)

Organism: Homo sapiens
Source: ChEA3 tissue library, lymphatic
Content: genes co-expressed with the factor in samples of this tissue

Co-expressed genes (300):
RNF216P1, ASB16, GCC1, DUSP8P5, KDM2B, LRFN1, C17orf67, ZNF419, SLC9B1, PSPN, H2BC19P, CEP76, ZBTB26, POLG2, TNPO3, POC5, WDR46, TBX19, ZNF394, CLHC1, SLC25A53, RP11-216N14.7, AD000671.6, TMEM170A, MLANA,
PMS2P3, U47924.6, OSGEP, ZNF514, RP11-228M15.1, BORA, ZCCHC8, ZNF646, ZNF776, C20orf144, ACYP1, AKAP10, PRDM10, ACSBG2, ZNF324B, KCNG4, DDI2, RP11-548H18.2, RIPK3, STMN1P1, CES4A, INVS, DAPP1, TGIF2-RAB5IF, POLN,
RAB29, FAM74A4, FADS6, CCDC157, MEMO1P1, RP4-635A23.4, POLR2CP1, DMC1, RPL36AP48, MED23, IGHV1OR15-3, RP11-472B18.1, DNAAF8, ZNF770, CRIPTOP5, CLK3, RP11-329A14.1, RASAL1, MYL10, CPEB3, C2orf69, ZNF782, MPRIPP1, ZNF20, HNRNPA3P6,
TTC23L, KLHL18, ADAM3A, RP13-383K5.4, RPL26P19, RP11-117N2.2, CTC-329H14.1, RP11-100N21.1, RPL13AP25, ERMN, THRAP3P1, RP11-540D14.8, PDILT, ZNF14, C5orf63, MORN3, CTD-2561J22.3, AC068522.4, RP11-46A10.6, HINFP, FTH1P12, RP11-536C10.12, RP11-326E7.1, CBX3P1, NPM1P39,
CBX3P9, DTWD2, POLR2J4, FTH1P11, TBC1D3JP, ZFYVE9P1, IFI27L1, RP11-261C10.8, TRAPPC2, RBM48, UNC93B3, RP11-397G5.2, FABP5P11, AASDH, PUDPP2, BUD13P1, ANKRA2, INTS13, KRT8P31, PABIR3, CSTL1, ADPGK, RP11-618P17.4, TCEAL6, NAPB,
OR14K1, ZNF138, HK2P1, VDAC1P4, TOP3B, C1orf74, PRRG2, TCHP, EIF3FP3, GMIP, PPWD1, MORF4L1P1, WDSUB1, ZNF346, MRO, CASP14, CWC22, FBF1, SNURF, NAP1L1P2, DISP1, SLC25A45, R3HCC1L, CTBP2P8, ZNF195,
NDUFAF7, HSP90AB3P, POLG, ZNF510, LFNG, FTH1P10, ZNF250, SETDB1, ZNF317, EXOSC3, ATG16L1, NLRC3, ANKMY1, CYP2R1, TRIM35, EMB, PIAS4, ZC3H4, ZNF835, PIH1D2, ZNF614, CD53, YARS2, XXBAC-BPG248L24.12, CXorf38,
BORCS6, ARL11, IRAK4, DOCK2, TYW2, DBF4, USP42, BTN2A2, TTC27, NDOR1, DCLRE1C, WDR55, TAMM41, TGIF2, SRR, FTH1P20, DDX55, CD2BP2, STAG3L4, WASF4P, SLC35D4, RNF113A, NGLY1, ZSCAN25, MS4A6E,
KCNAB3, ZNF480, NSFP1, RAD51D, CCDC88C, GEMIN2, TAF8, ATP8B5P, HSPBAP1, RP11-75L1.2, BRD8, MUS81, PTRH2, ZNF182, DENND1C, TMEM116, POGLUT1, ZNF740, AC024937.6, PSD4, MTRF1, SFSWAP, RP11-330H6.5, JHY, STK10,
ZNF354C, CD80, PPM1E, ZNF829, ZNF671, SIGLEC15, DDX20, RP11-32B5.1, SPTY2D1, TMEM243, GRWD1, UBE4A, NUDT17, CYBC1, INTS6L, KTI12, OSBPL3, RAB4B-EGLN2, JMJD4, TUBBP2, GPR132, MED31, ROPN1L, GRIPAP1, CYREN,
MITD1, AKNA, ZNF841, LAX1, TRAF5, EXOG, RP11-548K23.11, RNF6, TRANK1, IGHV3-62, UNKL, AC004980.7, SEPTIN1, YTHDC2, PMS2CL, CLEC2D, INPP5D, ZBTB40, VMAC, TIMM22, CLCN2, TMEM80, TRAPPC6B, GOLGA8B, JADE2,
FBXW7, KCTD6, ZNF620, ADGRF3, CRLF3, ALOX12, CASP8, RMC1, GIPR, MTHFSD, PUS3, ABHD14A-ACY1, INTS5, PEX11G, C2orf42, AC073052.1, SFT2D3, PIK3R5, HEATR5B, DEF6, UBASH3A, CCDC150, PARVG, ABCA11P, AP4E1
